Organism: Caenorhabditis elegans
Source: Gene Ontology annotations
Aspect: biological process
Evidence codes: IMP mutant phenotype

Genes annotated directly (3):
- egl-38 (Paired box protein 5 homolog): involved in, IMP (occurs in uv1) PMID:17020758; IMP PMID:9374390
- let-23 (Receptor tyrosine-protein kinase let-23;receptor protein-tyrosine kinase): involved in, IMP PMID:31398431
- skp-1 (mammalian SKIP (Ski interacting protein) homolog): involved in, IMP PMID:12084813

Further genes annotated to more specific terms (1):
lim-6

GO term: uterus development
The reproductive developmental process whose specific outcome is the progression of the uterus over time, from its formation to the mature structure.
Identifier: GO:0060065
Parent terms: is a animal organ development; is a reproductive structure development
Child terms with annotated genes: uterus morphogenesis (1)
